Organism: Mus musculus
Source: Gene Ontology annotations (part 2 of 2)
Aspect: molecular function
Evidence codes: IBA biological aspect of ancestor; IDA direct assay; IEA electronic annotation; IGI genetic interaction; IMP mutant phenotype; IPI physical interaction; ISO sequence orthology; ISS sequence or structural similarity

Genes annotated directly, continued:
- Rela: enables, IDA (has input Psme2) PMID:15944286; IDA PMID:16207754; IDA (has input Bace1) PMID:21329555; IBA; 2 more
- Relb: enables, IDA PMID:22894897; IBA; IEA; ISO
- Rfx2: enables, IMP PMID:26162102; IMP PMID:26853561; IBA; ISO
- Rora: enables, IDA (has input Cav3) PMID:15199055; IDA (has input Pcp2) PMID:15199055; IBA; IEA; 1 more
- Rorb (RAR-related orphan receptor beta): enables, IDA (has input Opn1sw) PMID:16574740; IBA
- Runx1: enables, IDA PMID:17377532; IBA; ISO
- Runx2: enables, IDA (has input Tcrb) PMID:12807883; IDA (has input Ihh) PMID:15107406; IGI with Satb2 (has input Bglap) PMID:16751105; IDA PMID:21324897; 2 more
- Rxra: enables, IDA (has input Abcg1) PMID:15319426; IPI with Pparg (has input Pparg) PMID:15681609; ISO; IEA
- Rxrb: enables, IDA PMID:2554307
- Safb (scaffold attachment factor B): enables, IDA PMID:19403048
- Satb2: enables, IDA PMID:15733084; IDA (has input Bcl11b) PMID:18255031; IBA
- Scx: enables, IDA PMID:7743923
- Sirt1: enables, IDA PMID:19299583
- Six2: enables, IDA PMID:15327782; IBA
- Six3: enables, IDA PMID:17066077; ISO; IBA; IEA
- Six4: enables, IDA PMID:15955062; IBA
- Six5: enables, IDA PMID:8814301; IBA
- Six6: enables, IDA (occurs in brain) PMID:18836447; ISO; IBA; IEA
- Smad1: enables, IDA (occurs in skin; has input Dsg4) PMID:18692037; IBA; IEA; ISO
- Smad4: enables, IDA (has input Fshb) PMID:14764653; IBA; IEA; ISO
- Smad5: enables, IDA (occurs in skin; has input Dsg4) PMID:18692037; IBA; IEA; ISO
- Smarca4: enables, IDA PMID:23319608
- Smyd3: enables, IDA PMID:23752591
- Snai3: enables, IDA PMID:16735694; IBA
- Snapc3: contributes to, IBA
- Snapc4: contributes to, IBA
- Sox1: enables, IDA PMID:9512512; IBA; IEA; ISO
- Sox10: enables, IDA PMID:15102707; IDA PMID:21610032; IBA
- Sox11: enables, IBA; IEA
- Sox15 (SRY (sex determining region Y)-box 15): enables, IGI with Pou5f1 (has input Fbxo15) PMID:15863505; IGI with Pou5f1 (has input Fgf4) PMID:15863505; IBA
- Sox2 (SRY (sex determining region Y)-box 2): enables, IDA (has input Fbxo15) PMID:12665572; IDA (has input Fgf3) PMID:15082719; IGI with Pou5f1 (has input Fbxo15) PMID:15863505; IGI with Pou5f1 (has input Fgf4) PMID:15863505; 1 more
- Sox21: enables, IDA (has input Oprm1) PMID:12446692; IBA
- Sox3 (SRY (sex determining region Y)-box 3): enables, IDA PMID:11875113; IBA
- Sox30: enables, IEA
- Sox4: enables, IDA PMID:20596238; IBA; IEA; ISO
- Sox5: enables, IDA (has input Col2a1) PMID:9755172; IBA
- Sox6: enables, IMP (has input Hbb-y) PMID:16462943; IDA PMID:27880909; IBA
- Sox8: enables, IDA PMID:11875113; IBA
- Sox9: enables, IDA (has input Vnn1) PMID:15590666; ISS; IBA; IEA; 1 more
- Sp1: enables, IDA (has input Pola1) PMID:11004506; IDA PMID:12657651; IDA (has input Rag2) PMID:15094381; IDA PMID:17670746; 8 more
- Sp3: enables, IDA (has input Rag2) PMID:15094381; IDA PMID:17670746; IBA; ISO
- Sp7: enables, IDA PMID:16041384; IBA
- Spi1: enables, IDA PMID:15304486; IDA PMID:16002702; IDA PMID:16735694; IDA PMID:23980096; 2 more
- Spic (Spi-C transcription factor (Spi-1/PU.1 related)): enables, IMP PMID:12749910
- Srebf1 (sterol regulatory element binding transcription factor 1): enables, IDA PMID:16443825; IDA PMID:22331133; IBA; ISO; 1 more
- Srf: enables, IGI with Barx2 PMID:11278942; IDA (has input Barx2) PMID:12486129; IDA (has input Tagln) PMID:17030628; IDA (has input Cald1) PMID:17030628; 3 more
- Stat3: enables, IDA PMID:15659653; IBA; ISO
- Stat4: enables, IDA (has input NCBI_Gene:5551) PMID:12372421; IBA
- Stat5a: enables, IDA (has input Gata3) PMID:19666510; IBA
- Stat5b: enables, IDA (has input Gata3) PMID:19666510; IBA
- Stat6: enables, IDA (has input Ighe) PMID:10490661; IDA (has input Zfp157) PMID:22588720; IBA
- Sub1: enables, IDA (occurs in brain; has input Shh) PMID:18836447
- Suz12: enables, IDA (has input Rlim) PMID:24268575
- T: enables, IDA PMID:17584735; IDA PMID:22164283; IEA; IBA; 1 more
- Tal1: enables, IDA (has input Fli1) PMID:17962413; IDA (has input Gata2) PMID:17962413; IDA (has input Tal1) PMID:17962413; IDA PMID:23980096; 1 more
- Tardbp (TAR DNA binding protein): enables, IDA (occurs in brain; has input Shh) PMID:18836447
- Tbr1: enables, IDA PMID:20615956; IEA; IBA
- Tbx15 (T-box 15): enables, IDA PMID:17584735; IEA; IBA
- Tbx18: enables, IDA PMID:17584735; IEA; IBA
- Tbx19 (T-box 19): enables, IMP (has input Pomc) PMID:11290323; IEA; IBA
- Tbx2: enables, IDA PMID:11867218; IDA (has input Cdkn1a) PMID:18025091; IDA (part of response to retinoic acid; has input Tgfb2) PMID:22186728; IMP (has input Ccnd1; part of melanocyte proliferation) PMID:26486273; 8 more
- Tbx20 (T-box 20): enables, IDA PMID:14550786; IEA; IBA
- Tbx3: enables, IDA (has input Frzb; occurs in lung mesenchyme; has input Shisa3; occurs in lung mesenchyme) PMID:27720610; IEA; IBA; ISO
- Tbx5: enables, IDA (occurs in His-Purkinje system; part of DNA-binding transcription activator activity, RNA polymerase II-specific) PMID:22728936; IEA; ISS; IBA; 1 more
- Tbx6: enables, IDA (has input Dll1) PMID:15986483; IEA; IBA
- Tcf15: contributes to, IDA (has input Ins1) PMID:18361414
- Tcf3: contributes to, IDA (has input Ins1) PMID:18361414 | enables, IDA PMID:12446773; IMP PMID:12446773; IDA PMID:14757642; IDA PMID:15509787; 3 more
- Tcf4: enables, IDA PMID:23740243; IDA PMID:8978694; IBA; IEA; 1 more
- Tcf7: enables, IDA PMID:22723415; IBA
- Tcf7l2: enables, IDA PMID:23028378; IDA PMID:23260145; IDA PMID:20044351; IBA; 1 more
- Tead1: enables, IDA (occurs in cardiac muscle cell; occurs in heart; has input Adra1a) PMID:11306707; IDA PMID:14762206; IDA PMID:16207754; IBA; 1 more
- Tead2: enables, IDA (has input Foxa2) PMID:16207754; IBA
- Tead4: enables, IDA PMID:16207754; IDA (has input Foxa2) PMID:8702974; IBA
- Tet1: enables, IDA PMID:31467272; ISO
- Tfap2a: enables, IDA (has input Hoxa2) PMID:10068641; IDA PMID:17670746; ISS; ISO
- Tfap2b: enables, IDA (has input Bmp2; has input Bmp4) PMID:21829553; IEA
- Tfap2c: enables, IDA (has input Hoxa2) PMID:10068641; IEA; ISO
- Tfap2e: enables, IDA PMID:14572467
- Tfap4: enables, IDA PMID:15944155
- Tfcp2: enables, IDA (has input Bmp4) PMID:15232220; IBA
- Tfcp2l1: enables, IBA; IEA
- Tfeb: enables, IDA PMID:16936731; IEA; IBA
- Thrap3: enables, IDA PMID:24043798
- Trp53: enables, IDA (has input Agt) PMID:10205143; IDA (has input Agtr1a) PMID:10205143; IDA (has input Shisa5) PMID:12135983; IDA (has input Ptprv) PMID:16107883; 8 more
- Uty: enables, IDA PMID:22949634; IBA; IEA
- Xbp1: enables, IDA PMID:17612490
- Yap1: enables, IDA PMID:20516196
- Yy1: enables, IDA PMID:17107999; IDA PMID:20843790; IBA; IEA; 1 more
- Zbtb14: enables, IDA (has input Myc) PMID:8367294; IBA
- Zbtb7a: enables, IDA PMID:15337766; IBA; IEA; ISO
- Zbtb7b: enables, IDA PMID:7937772; IBA
- Zfhx3 (zinc finger homeobox 3): enables, IDA PMID:26232227; IBA; IEA; ISO
- Zfp143: enables, IDA (has input n-TUtca2) PMID:14667815; IBA; IEA; ISO
- Zfp148: enables, IDA (has input Col1a1) PMID:9030551; IDA (has input Col1a2) PMID:9030551; IBA; IEA; 1 more
- Zfp277: enables, IDA PMID:20808772
- Zfp281: enables, IDA PMID:22988117; IBA; IEA; ISO
- Zfp335 (zinc finger protein 335): enables, IDA PMID:23178126
- Zfp42: enables, IMP PMID:17478514; IBA
- Zfp644: enables, IBA; IEA
- Zfp668: enables, IDA (has input NCBI_Gene:3592) PMID:15539151; IBA
- Zfp750: enables, ISS; IBA; IEA; ISO
- Zfp932: enables, IDA PMID:21177534; IDA PMID:22391310; IBA
- Zic1: enables, IDA PMID:11053430; IBA
- Zic2: enables, IDA PMID:11053430; IBA
- Zic3: enables, IDA PMID:11053430; IBA; IEA; ISO

Genes annotated directly: enables, IEA; ISO (35):
- Esr1 (estrogen receptor 1 (alpha))
- Mzf1 (myeloid zinc finger 1)
- Cdx1 (caudal type homeobox 1)
- Gtf2ird1 (general transcription factor II I repeat domain-containing 1)
- Hdac1 (histone deacetylase 1)
- Spib (Spi-B transcription factor (Spi-1/PU.1 related))
- Nr3c1 (nuclear receptor subfamily 3, group C, member 1)
- Ascl2 (achaete-scute family bHLH transcription factor 2)
- Creb1 (cAMP responsive element binding protein 1)
- Ogg1 (8-oxoguanine DNA-glycosylase 1)
- Zbtb17 (zinc finger and BTB domain containing 17)
- Cdx4 (caudal type homeobox 4)
- Elf4 (E74 like ETS transcription factor 4)
- Hdac6 (histone deacetylase 6)
- Etv1 (ets variant 1)
- Phox2b (paired-like homeobox 2b)
- Tet3 (tet methylcytosine dioxygenase 3)
- Dnmt3a (DNA methyltransferase 3A)
- Litaf (LPS-induced TN factor)
- Ehf (ets homologous factor)
- Wbp2 (WW domain binding protein 2)
- Ar (androgen receptor)
- Hand1 (heart and neural crest derivatives expressed 1)
- Ctcf (CCCTC-binding factor)
- Per1 (period circadian clock 1)
- Elk4 (ETS transcription factor ELK4)
- Ruvbl2 (RuvB-like AAA ATPase 2)
- Ascl1 (achaete-scute family bHLH transcription factor 1)
- Hif3a (hypoxia inducible factor 3, alpha subunit)
- Elk3 (ETS transcription factor ELK3)
- Erg (ETS transcription factor)
- Pgr (progesterone receptor)
- Ets2 (Ets proto-oncogene 2, transcription factor)
- Nlrc5 (NLR family, CARD domain containing 5)
- H2az1 (H2A.Z variant histone 1)

Genes annotated directly: enables, IBA; IEA; ISO (78):
Atf6, Batf3, Bmal2, Cebpe, Crx, Ctcfl, Dach1, Ddit3, Dlx4, Ebf4, En1, Foxc2, Foxj2, Foxk2, Gcm1, Grhl1, Gzf1, Hoxa10, Hoxa5, Hoxa7, Hoxb7, Hoxc11, Hoxc4, Hsf4, Insm1,
Irf1, Irf3, Irf4, Irf7, Irf8, Irf9, Klf10, Klf12, Klf15, Klf7, Klf8, Meis2, Meox2, Mybl2, Mycn, Nacc2, Nfia, Nfkb2, Nkx2-6, Nkx2-9, Nkx6-3, Nr1d1, Nr2e3, Otx1, Plag1,
Pou2f3, Pou4f2, Pou4f3, Prdm1, Prdm5, Rara, Rax, Rfx4, Rreb1, Six1, Skil, Smad2, Smad3, Sox18, Srebf2, St18, Tgif1, Thap1, Thap11, Trp73, Zfp219, Zfp395, Zfp410, Zfp536, Zfp639,
Zfp692, Zfx, Zscan21

Genes annotated directly: enables, ISO; IEA (6):
- Ddn (dendrin)
- Elk1 (ETS transcription factor ELK1)
- Fev (FEV transcription factor, ETS family member)
- Isl1 (ISL1 transcription factor, LIM/homeodomain)
- Med1 (mediator complex subunit 1)
- Stk16 (serine/threonine kinase 16)

Genes annotated directly: enables, IBA; ISO (33):
Creb3, Nr2c2, Usf2, Zfp239, Rel, Sp2, Nfatc3, Mxd1, Nr1h2, Zeb2, Bcl11a, Stat1, Hhex, Tef, Lrrfip1, Klf6, Pou2f1, Rorc, Tcf12, Hivep2, Nr2f1, Pitx2, Nfic, Zkscan3, Zfp746,
Otx2, Zgpat, Wt1, Zfp683, Pou3f1, Mycs, Hbp1, Mybl1

Genes annotated directly: enables, IBA (413):
2010315B03Rik, 4930522L14Rik, 5730507C01Rik, Atf1, B020011L13Rik, Batf2, BC024063, Bcl6b, Creb3l3, Creb3l4, Dach2, Dbp, Dlx1, Dlx2, Dlx6, Dmrt1, Dmrt2, Dmrt3, Dmrta1, Dmrta2, Dmrtb1, E4f1, Egr3, Egr4, Emx1,
Emx2, En2, Evx1, Evx2, Foxa3, Foxb1, Foxb2, Foxd2, Foxd3, Foxd4, Foxe1, Foxe3, Foxf2, Foxi2, Foxj3, Foxk1, Foxl1, Foxl3, Foxo4, Foxo6, Gcm2, Gfi1, Gfi1b, Glis1, Glis2,
Gm10778, Gm12258, Gm14399, Gm14403, Gm14418, Gm14443, Gm15446, Gm17067, Gm17655, Gm19965, Gm21411, Gm2381, Gm32687, Gm35315, Gm3604, Gm5141, Gm6871, Gm7072, Gmeb2, Grhl2, Gsc2, Hdx, Hes5, Hes6, Hes7,
Hey1, Hey2, Hivep1, Hivep3, Hlf, Hnf1b, Hoxa1, Hoxa11, Hoxa3, Hoxa4, Hoxa6, Hoxb13, Hoxb2, Hoxb4, Hoxb6, Hoxb9, Hoxc10, Hoxc13, Hoxc5, Hoxc6, Hoxc9, Hoxd1, Hoxd10, Hoxd11, Hoxd3,
Hoxd4, Hoxd9, Hsf3, Hsf5, Ikzf2, Ikzf3, Ikzf4, Ikzf5, Insm2, Irf2, Irf5, Irf6, Irx1, Irx2, Irx4, Irx5, Irx6, Kdm6b, Klf11, Klf14, Klf2, Klf3, Klf9, Lyl1, Maf,
Maff, Mafk, Meis3, Mnt, Msgn1, Mxd3, Mxd4, Mxi1, Mycl, Myf5, Myf6, Mynn, Myt1, Myt1l, Nacc1, Nhlh1, Nkx1-1, Nkx1-2, Nkx2-2, Nkx2-3, Nkx2-4, Noto, Nr1h5, Nr1i2, Nr1i3,
Nr2f2, Nr4a1, Obox1, Obox2, Obox3, Obox5, Obox6, Obox7, Obox8, Onecut3, Ovol2, Ovol3, Pax3, Pax7, Pax9, Pbx2, Pbx4, Pknox2, Platr25, Pou3f3, Pou3f4, Pou5f2, Pou6f1, Pou6f2, Ppard,
Prdm11, Prdm16, Prox2, Prrx2, Rarb, Rarg, Repin1, Rex2, Rfx1, Rfx3, Rfx5, Rfx6, Rfx7, Rfx8, Runx3, Satb1, Scrt1, Scrt2, Ski, Skor1, Skor2, Smad9, Snai1, Snai2, Sohlh1,
Sohlh2, Sox12, Sox13, Sox14, Sox17, Sox7, Sp4, Sp5, Sp6, Sp8, Sp9, Sry, Stat2, Tal2, Tcf7l1, Tead3, Tfe3, Tgif2, Thra, Thrb, Trp63, Ubp1, Usf1, Vax1, Vax2,
Vdr, Wiz, Yy2, Zbtb1, Zbtb11, Zbtb12, Zbtb20, Zbtb22, Zbtb24, Zbtb25, Zbtb32, Zbtb33, Zbtb34, Zbtb35, Zbtb4, Zbtb43, Zbtb45, Zbtb49, Zbtb6, Zbtb7c, Zbtb8a, Zbtb9, Zeb1, Zfat, Zfhx2,
Zfhx4, Zfp1, Zfp1004, Zfp1006, Zfp1007, Zfp1010, Zfp110, Zfp12, Zfp128, Zfp13, Zfp14, Zfp141, Zfp160, Zfp182, Zfp184, Zfp2, Zfp212, Zfp213, Zfp236, Zfp24, Zfp260, Zfp263, Zfp276, Zfp28, Zfp280c,
Zfp280d, Zfp282, Zfp287, Zfp296, Zfp3, Zfp30, Zfp334, Zfp345, Zfp352, Zfp354a, Zfp354b, Zfp354c, Zfp358, Zfp362, Zfp366, Zfp367, Zfp369, Zfp382, Zfp386, Zfp39, Zfp408, Zfp418, Zfp426, Zfp433, Zfp442,
Zfp472, Zfp493, Zfp507, Zfp513, Zfp516, Zfp523, Zfp524, Zfp534, Zfp54, Zfp551, Zfp563, Zfp568, Zfp57, Zfp575, Zfp58, Zfp580, Zfp583, Zfp59, Zfp599, Zfp607b, Zfp612, Zfp616, Zfp628, Zfp637, Zfp647,
Zfp648, Zfp652, Zfp655, Zfp658, Zfp664, Zfp667, Zfp688, Zfp689, Zfp691, Zfp697, Zfp704, Zfp707, Zfp708, Zfp710, Zfp711, Zfp712, Zfp715, Zfp74, Zfp740, Zfp747l1, Zfp758, Zfp764, Zfp764l1, Zfp768, Zfp775,
Zfp809, Zfp82, Zfp820, Zfp821, Zfp846, Zfp850, Zfp853, Zfp865, Zfp867, Zfp871, Zfp873, Zfp879, Zfp92, Zfp930, Zfp934, Zfp937, Zfp942, Zfp944, Zfp946, Zfp950, Zfp951, Zfp960, Zfp97, Zfp976, Zfp977,
Zfp978, Zfp979, Zfp980, Zfp981, Zfp982, Zfp983, Zfp984, Zfp985, Zfp988, Zfp989, Zfp990, Zfp992, Zfp993, Zfp994, Zfp995, Zfp998, Zic4, Zic5, Zik1, Zkscan1, Zkscan14, Zkscan16, Zkscan17, Zkscan2, Zkscan4,
Zkscan5, Zkscan6, Zkscan7, Zscan10, Zscan12, Zscan2, Zscan20, Zscan26, Zscan4b, Zscan4c, Zscan4d, Zscan4e, Zscan4f

Genes annotated directly: enables, IEA; IBA (14):
- E2f1 (E2F transcription factor 1)
- E2f2 (E2F transcription factor 2)
- E2f3 (E2F transcription factor 3)
- E2f5 (E2F transcription factor 5)
- E2f6 (E2F transcription factor 6)
- Eomes (eomesodermin)
- Mga (MAX gene associated)
- Nfe2 (nuclear factor, erythroid derived 2)
- Rbpjl (recombination signal binding protein for immunoglobulin kappa J region-like)
- Tbx1 (T-box 1)
- Tbx10 (T-box 10)
- Tbx21 (T-box 21)
- Tbx22 (T-box 22)
- Tbx4 (T-box 4)

Genes annotated directly: enables, ISS; IEA; ISO (6):
- Ccar1 (cell division cycle and apoptosis regulator 1)
- Rest (RE1-silencing transcription factor)
- Calcoco1 (calcium binding and coiled coil domain 1)
- Top1 (topoisomerase (DNA) I)
- Sars1 (seryl-tRNA synthetase 1)
- Nrip1 (nuclear receptor interacting protein 1)

Genes annotated directly: enables, ISO (24):
- Atf7 (activating transcription factor 7)
- Duxf3 (double homeobox family member 3)
- Duxf4 (double homeobox family member 4)
- Eef1d (eukaryotic translation elongation factor 1 delta)
- Ep300 (E1A binding protein p300)
- Esr2 (estrogen receptor 2 (beta))
- Ets1 (Ets proto-oncogene 1, transcription factor)
- Etv4 (ets variant 4)
- Gm7324 (predicted gene 7324)
- Hdac4 (histone deacetylase 4)
- Hdgf (heparin binding growth factor)
- Kcnh8 (potassium voltage-gated channel, subfamily H (eag-related), member 8)
- Muc1 (mucin 1, transmembrane)
- Nkrf (NF-kappaB repressing factor)
- Phox2a (paired-like homeobox 2a)
- Preb (prolactin regulatory element binding)
- Rbmx (RNA binding motif protein, X chromosome)
- Tcfl5 (transcription factor-like 5 (basic helix-loop-helix))
- Usp3 (ubiquitin specific peptidase 3)
- Zbtb16 (zinc finger and BTB domain containing 16)
- Zbtb2 (zinc finger and BTB domain containing 2)
- Zfp202 (zinc finger protein 202)
- Zfp217 (zinc finger protein 217)
- Zfp384 (zinc finger protein 384)

Genes annotated directly: enables, IBA; ISO; IEA (6):
Nr1h4, Fosl1, Hes2, Pou1f1, Tfec, Nkx6-1

Shown not to apply (3):
- Dmrtc1a (DMRT-like family C1a): enables, IBA
- Dmrtc2 (doublesex and mab-3 related transcription factor like family C2): enables, IBA
- Pasd1 (PAS domain containing repressor 1): enables, IBA

Complexes and other annotated entities (1):
- NKX2-5 homodimer complex: enables, IDA PMID:16510504

Further genes annotated to more specific terms (27):
- Neurog2 (neurogenin 2)
- Bhlhe22 (basic helix-loop-helix family, member e22)
- Olig3 (oligodendrocyte transcription factor 3)
- Olig2 (oligodendrocyte transcription factor 2)
- Rxrg (retinoid X receptor gamma)
- Mybbp1a (MYB binding protein (P160) 1a)
- Esrrg (estrogen-related receptor gamma)
- Prmt5 (protein arginine N-methyltransferase 5)
- Olig1 (oligodendrocyte transcription factor 1)
- Atoh8 (atonal bHLH transcription factor 8)
- Neurod2 (neurogenic differentiation 2)
- Hand2 (heart and neural crest derivatives expressed 2)
- Neurod4 (neurogenic differentiation 4)
- Tcf21 (transcription factor 21)
- Atoh7 (atonal bHLH transcription factor 7)
- Ahr (aryl-hydrocarbon receptor)
- Twist1 (twist basic helix-loop-helix transcription factor 1)
- Bhlha15 (basic helix-loop-helix family, member a15)
- Neurog1 (neurogenin 1)
- Hmga2 (high mobility group AT-hook 2)
- Trim24 (tripartite motif-containing 24)
- Nr3c2 (nuclear receptor subfamily 3, group C, member 2)
- Spz1 (spermatogenic leucine zipper 1)
- Bhlhe23 (basic helix-loop-helix family, member e23)
- Creb3l1 (cAMP responsive element binding protein 3-like 1)
- Creb5 (cAMP responsive element binding protein 5)
- Cry1 (cryptochrome circadian regulator 1)

GO term: RNA polymerase II cis-regulatory region sequence-specific DNA binding
Binding to a specific upstream regulatory DNA sequence (transcription factor recognition sequence or binding site) located in cis relative to the transcription start site (i.e., on the same strand of DNA) of a gene transcribed by RNA polymerase II.
Identifier: GO:0000978
Parent terms: is a RNA polymerase II transcription regulatory region sequence-specific DNA binding; is a cis-regulatory region sequence-specific DNA binding
Child terms with annotated genes: serum response element binding (1); sterol response element binding (3); estrogen response element binding (11); cAMP response element binding (13); carbohydrate response element binding (1); retinoic acid-responsive element binding (7); RNA polymerase II cis-regulatory region sequence-specific DNA binding, bending (1); vitamin D response element binding (3); E-box binding (60); N-box binding (1)
